TCX2 (AT4G14770) (part 2 of 2)
Arabidopsis thaliana, AGRIS AtRegNet

DAP-seq targets, PMID 27203113, continued:
MIR866, AT4G06698, AT1G36936, AT4G02030, AT2G05330, CKB2, AT4G05620, MYB118, WRKY30, AT1G33607, AT4G22758, GME, AT4G20830, AT2G27180, AT1G14640, HSD2, AT3G30705, AT4G06536, MAC3B, AT5G42830, AT4G04175, GAUT11, AT4G39760, AT3G13690, AT2G16340,
RLP53, RS31, AT5G26015, IBR1, AT1G47830, UMAMIT20, AT5G60470, AT3G16660, PAF1, AT3G02290, AT2G14940, AT4G37950, AT5G45210, TUB7, AT3G45230, ESR1, SUVH2, AT1G32780, LHCB2.1, AT4G18570, AT3G30746, AT1G34160, AT3G20898, AT2G07212, AT1G36060,
ABCG13, AT1G31530, AT3G23180, FLA7, AT1G62305, AT2G27320, CSTF77, CSLA02, UCL1, GATA27, AT4G05250, CLE45, AT3G29634, GrxC5, AT4G16810, LOX4, AT3G62270, GRP18, AT1G03810, CRK1, SMC2, AT5G04500, AT5G12323, AT1G06070, BGLU16,
AT4G22770, AT3G08930, AT1G49000, AT1G76110, AT2G07880, AT3G03070, IKU1, AT3G11320, EARLI1, scpl44, AT2G30115, AT1G59770, AT5G41970, AT1G75710, ATXR2, AT5G27480, AT3G43670, EDA32, AT2G43660, SCRL4, EMB3131, AT1G36185, MAKR1, AT2G15560, AT5G03310,
AT5G26848, ARR3, AT3G27640, TMT1, HOG1, AT2G30710, NUP155, AT2G05640, AT2G17860, AT5G19257, AT1G04490, AT5G44550, AT2G13128, RTFL4, NHO1, AT3G51070, AT5G31412, AT5G26020, AT5G65600, AT3G13120, AT4G26170, GAD3, UBA 2, AT3G31425, AT3G15890,
AT5G25754, AT5G02420, AT3G24460, EXO70H2, AT4G08555, AT5G25425, AT2G39540, AT3G10510, AT5G41810, AT4G30100, KOR2, AT1G55280, AT2G11005, BAG3, LACS8, AT4G17800, AT3G28410, AT2G13110, PS2, AT4G30410, EXLB1, AS2, AT3G30160, AT5G58370, NAC014,
AT3G30247, AT4G25400, AT5G28300, AT3G49310, AT4G08022, LFR, AT4G20190, AT5G44065, AT2G38890, JAZ10, AT2G39650, AT2G19300, AT1G75480, UGT71B6, AT3G11760, AT1G63560, AT5G43740, EDA35, LEJ2, AT2G11870, VPS28-2, AT1G36880, GRF2, AT3G44783, RD22,
MIR172c, HSFA7A, AT3G25190, XBAT31, PP2C52, ISPD, RNS1, AT3G28865, AT2G13665, AT1G33070, SMC5, RHD1, NAT8, GLP7, AT5G28469, LCR40, AT1G71940, AT4G02489, PUCHI, AHP2, AT2G07500, DPD1, AT2G23834, AT3G17770, AT2G01008,
AT3G45630, AHL20, AT3G30213, RMF, AT1G68670, AT2G41830, AT3G24530, HEB2, ERD14, MIR172a, AT5G23700, KINESIN-13A, AT4G08270, NANA, AT5G28720, ABCB16, AT2G26600, LBD41, AT1G73020, SCRL12, AT1G32860, AT3G47530, RR3, ATK2, AGD9,
AT1G33090, AT2G05590, AT2G11135, AT3G56390, NAC050, ROPGEF13, AT3G29470, AT2G17300, AT4G09690, HB4, LYM2, AT4G04408, AT2G15340, AT3G13590, AT1G64618, AT2G15600, AT2G04280, GEX1, AT4G04313, AT5G28870, AT1G64450, AT1G27100, AT2G46380, RALFL29, MEE16,
AT1G12010, HRS1, MLO14, AT3G32415, AT2G46320, AT1G20550, AT4G18660, AT5G52055, GDU6, AT5G35110, ABI1, DAYSLEEPER, UGT85A3, AT1G06090, AT5G02690, AT3G45770, THO1, DOGT1, ABAP1, AT2G14180, AT1G60740, SCPL32, AT5G20885, AT5G59230, AT3G27700,
PRE5, AT4G05494, AT5G60730, AT4G08395, AT2G32160, AT1G23880, CYP71B20, SOS2, ZFN1, RAPTOR1, AT5G20050, TT2, EXL3, AT3G29205, AT5G35480, AT5G25420, MIR169l, LCR81, AT2G11462, AT3G28880, GLB1, AT1G22030, SCO3, IQD13, TOPP6,
PTR1, GSTU5, AT2G09890, GATA4, AT4G08670, MYB115, SCRL6, DFL1, MES12, AT5G44250, AT5G28940, IAA31, PYE, AT3G54800, LACS3, AT2G40520, PLP5, AT3G10120, SPA4, PAP10, AT3G44450, COBL8, AT2G31862, KNAT5, DOF4.7,
FIP37, AT1G54445, AT2G36402, AT2G10921, IRX14, AT4G07720, AT3G43470, AT3G21475, AT3G63460, AT3G56880, DGL, AT2G07600, IP5PI, AT3G06340, AT5G35370, AT2G32415, RPN12b, AT5G41900, VOZ1, SPPL1, AT1G67480, FACT, AT3G28855, AT2G12770, CIPK17,
AT4G01210, AT2G16005, CYCB1;5, AT1G51000, AT1G30750, AT5G37790, CLE11, AGD1, ATOEP16-2, AT2G13295, AT2G06555, AT5G28671, AT1G77910, AT5G38840, AT3G44220, AT3G27250, AT1G60525, UMAMIT11, ASG8, AT2G19840, AT3G06895, DMR6, PAO2, AT5G20700, AT1G10690,
AT2G30120, SPO11-2, AT5G40460, CYCB2;1, AT2G20100, ASF1B, MUG1, AT3G49300, GSL1, AT1G26940, AT3G20150, PIP2A, AT3G42130, HPL1, GLC, PEX11A, WIP3, BGLU31, MDAR1, ALA3, AT2G42760, AT5G45660, AT3G29805, AT5G32471, LCR23,
AT4G24320, AT4G05510, WDL1, SK20, ORA59, ERS2, AT3G29633, AT2G34890, AT1G60545, AT4G08406, AT3G51180, AT3G28923, ENT4, F8H, AT2G42220, NF-YC5, AT3G25870, AT1G01830, AT5G61970, AT3G15536, AT3G25080, PUM9, AT1G60610, AT5G08010, LAX3,
AT4G08170, AT5G35940, AT5G49400, AT3G15720, CPL3, AT1G65500, AT2G17920, BRG1, AT2G10608, AT3G57890, LEC1, AT4G12260, BIO1, WRKY45, ORG4, AT1G60400, CRK38, AT1G18440, AT2G07215, AT5G65660, AT3G29620, AT3G42320, AT5G49690, AT1G80290, SIP1;2,
CYP702A5, AT5G02950, AT2G23820, AT5G09462, GRIK2, ICL, ATRPAC42, SETH3, WR3, AT1G27550, AT5G60548, AT5G17590, DAG2, WAVE2, AT5G06180, LSP1, AT5G55550, AT1G58070, AT5G41110, AT5G37950, LRR XI-23, AT2G38255, MES1, AT3G42350, AT2G01667,
EXO70H5, BCP1, AT3G02430, AT5G39600, AT2G43160, AT2G26120, AT4G04880, AT1G54880, AT5G24040, MES16, AT5G27882, PAA2, AT3G44718, AT1G77280, AUG3, BME3, CYP71B13, OFP8, BSK6, AT3G32052, AT3G16670, AT5G54585, AT3G43175, AT2G23020, AT5G33000,
BRS1, AT5G65170, AT1G57760, PAP7, DR4, AT4G14740, AT5G42957, AT5G67460, MYB36, AT2G13720, AT2G04860, CYP71B25, AT3G58760, AT3G49160, AT1G12330, AT1G09625, GALK, AT4G36750, HDA7, ABCI16, AT5G19172, AT1G54985, RHA1A, CER4, AT4G18260,
PIP2;5, TPD1, AT1G68490, SCPL9, PPDK, AT3G23633, AT4G19820, ZF14, AT1G42655, AT3G59510, AT4G01020, AT2G14846, AT3G32200, AT2G03240, EXT4, AT1G66310, BGAL5, EMB2279, PHV, AT1G14040, AT3G13660, MIR830, AT3G51580, AT3G42580, IQD23,
AT2G15128, AT2G05050, CAND1, AT3G27473, FTSH1, AT1G32763, AT1G77405, MYB13, HCF101, AT2G14290, AHG1, AT3G44400, DL1D, AT3G44326, AT4G27450, TOR, AT2G18810, AT3G61660, AT5G33393, AT2G39950, AT5G35688, AT4G08033, MAPKKK18, AT5G50140, AT5G53020,
AT1G20800, ckl7, RECQSIM, AT2G24693, AT1G35430, NAC066, AT4G01530, LPR2, PDCB1, AT5G18750, SMO2-1, AT4G04310, AT5G37351, AT3G32940, AT5G34868, NF-YC7, FRU, AT5G47930, ERD5, AT2G03810, ABCC2, AT5G55440, AUL1, DMC1, AT4G24820,
AT1G43030, AT1G35360, AGL64, AT2G03915, AT4G32870, AT5G03110, PS1, MYB43, AT4G10130, ty2, AT1G26270, PFD3, AT1G34400, GR-RBP2, AT3G19690, HMGS, AT1G47570, AT3G29572, AT3G17265, AT2G10836, CLE7, AT2G14793, AT4G03063, AT3G59080, AT3G29410,
AT5G55856, AT5G41380, AT1G66045, ASL9, AT3G22090, AT4G32530, AT5G64341, AT1G14730, AT2G28970, AT1G70880, AT4G16195, AT2G05250, AT3G44235, AT1G62870, AT1G62421, AT1G45223, HIRA, AT1G11620, AT5G03668, AT5G44390, AT2G11780, NET3C, AT5G38590, RSZ22a, AT1G54430,
VAMP726, CYP71A13, AGP12, AT1G79210, AT3G29781, AT3G43450, AT1G07500, AT5G33260, AT1G49350, AT5G10920, AT3G28850, AT4G24060, ROP2, AT3G33166, 5-FCL, AT2G38690, AT1G51580, AT4G06625, AT4G02555, PFN2, AT3G29305, ABCI8, AT5G35116, AT5G36000, GA20OX2,
AT5G61170, MIR319b, AT3G27110, AT3G47680, CPK29, AT2G07180, AT2G39850, AT4G24025, PAP15, AT5G35290, AT2G28507, EMB2656, AT2G14860, BAM1, AT1G11850, AT2G29060, MLO9, AT3G44700, AT2G10530, SKP2A, AT1G78400, GulLO3, MEE38, AT1G36360, ATCSLA09,
AT5G24890, YUC3, SEH, AT2G28625, AT4G22320, AT5G21125, AT3G60972, AT3G28540, AT2G03291, AT5G37310, AT4G38650, tny, HDG10, AT5G47260, AT2G23530, VIM4, PUB4, AT1G75810, ZW18, AT3G13010, AT1G73610, AT5G44283, RCY1, IPT2, AT2G15690,
ATMAK3, AT4G04960, AT5G48675, AT1G51320, AT4G28480, LecRK-I.9, AT3G43430, AT3G58035, SPP1, AT4G01090, AT2G04100, FLA16, DIS2, NAC046, RP1, AT3G28940, AT3G24210, ARF13, ZFP3, YSL7, MLP168, AT1G11572, AT4G03950, AT1G65200, VAP27-2,
AT4G11180, AT4G22233, AT4G37110, AT2G10253, AT2G16010, TCP5, AT3G44080, G2484-1, ARK3, AT2G16630, AT5G25820, PLAT3, AT4G10150, AT1G02610, CYP707A1, AT1G16510, XT2, AT5G51670, AT4G08053, AT2G32490, AT1G18820, AT4G07970, AT2G22620, Hop3, AT1G36763,
AT3G44215, AT1G19330, AT3G55720, AT4G06617, CYP86A1, AT1G50850, AT1G52140, AT1G05170, NAI1, AT2G11170, AGP5, SGP2, EDA40, AT1G10780, TBL4, CYP91A2, AT3G29110, AT1G53210, AT5G37145, RIBA2, GSL09, AT3G24230, SHV2, AT5G18700, SYN3,
APL3, AT2G11010, AT1G55221, AT3G42930, AT2G14570, AT1G68250, NAC2, AT5G28894, RALFL14, AT3G42935, AT2G14990, AT3G21690, AT3G11990, AT2G36815, AT3G42630, AT4G07803, SAP7, AT1G08230, AT1G53080, YSL4, ADT4, MTK, AT1G45015, AT1G51175, AT3G42875,
AT5G44572, AT4G11940, AT3G53770, AT1G12064, KNAT7, AT1G56620, SULTR1;2, FEZ, EME1B, AT3G51670, AT3G01316, AT3G29660, AT2G24670, ATCHX7, PG1, AT3G44640, AT5G34869, AT5G54148, AT4G18180, RHS14, AT5G12920, AT5G42565, AT5G22890, AT5G52890, AL6,
AT4G28405, AT2G15017, AT2G06045, AT5G10160, AT1G20790, CID8, EDA6, AT4G08240, AT3G05950, AT4G12140, AT1G30340, AT3G50580, AT5G36185, ASL1, AT5G60940, EXO70D1, DI19, AT5G28405, PDF1.5, AT3G61200, RHA3B, AT2G04500, AT5G44417, AT5G52380, TPS5,
AT4G25690, CPK23, CIPK23, PYL13, AAP4, MAP65-1, AT3G15140, AT5G27220, AT3G50790, AT5G06210, IPT1, AT2G04930, AT1G71700, AT5G07315, PLE, AT1G48280, AT3G12440, AT2G07455, AT4G37100, AT5G42960, AT1G37000, AT5G39090, AT3G30520, MYB12, LOX3,
AT5G04267, CYP706A7, PUB29, AT3G28510, AT3G25290, EGY2, AT1G42430, AT1G52530, PLC8, AT2G30100, AT3G13430, PLA2A, AT5G19110, AT4G06646, AT5G20800, AT5G34903, AT4G11380, AT1G26620, AGL48, AT1G49930, APK, NADP-ME3, AT3G26250, AT1G36940, AT5G28960,
CSN5B, AT5G52050, CPD, AT3G30703, AT5G25270, LOX5, MDH, AT2G23230, ATB' ALPHA, AT1G55790, AT5G34847, AT5G17580, CYP81D2, AT1G42924, AT2G13920, CYP71B22, AT2G37420, AT5G16110, AT5G37520, AT5G31804, AT3G61260, BGLU21, CAD1, AT5G66658, AT2G25460,
MKK3, AT2G03960, AT5G52760, CTF2B, PRAF1, AT3G29570, AT2G15580, CYP702A3, AT4G09875, AT1G10380, SWEET7, AT5G16120, AT5G25625, RUL1, HB-2, PLC9, FRS8, AT5G27430, AT1G78020, AT3G57000, AT3G43573, AT2G17990, FAR1, BXL1, SAL2,
AT1G55260, AT3G46110, AT1G77145, PEN3, AT2G22600, AT1G55690, AT2G33620, BRC1, EDA2, AT1G49420, AT1G61750, GSTF9, TPS21, AT5G41120, AT1G35170, AT1G54820, SERAT2;1, AT5G33398, AT5G47900, AT5G66816, AT2G11820, CRY3, AT2G20635, VGDH1, LOX2,
AT5G26270, HAF01, AT5G50805, AT1G58602, AT5G55530, EMB1674, IAA28, CYP716A2, AT5G39473, AT4G10060, bHLH093, AT5G19420, AT1G76600, AT3G44980, VIN3, MIR167c, IPT9, PHB6, AT3G56720, DiT2.2, TPR9, RWP1, NTRA, BRG3, POK1,
AT5G35720, AT4G10290, AT1G69170, AT4G06700, AT1G35461, AT5G42210, AT2G15020, AT2G12330, AT1G78230, AT3G21920, AT2G16330, AT5G14500, AT1G29120, AT1G62660, AT1G36510, AT5G52390, AT5G35405, AT3G23850, GER1, SERK2, AT1G23205, AGL33, AT4G11230, AT3G03852, AT4G00755,
AT5G65207, RAN4, AT3G15600, AT1G19230, AT2G32310, RLK1, APK1A, AT4G11355, LNG1, AT1G43740, AT5G22545, AT2G06040, AT4G06530, AT5G54860, CSLD6, AT3G25430, AT1G34270, GPRI1, AT3G33103, AT5G06490, AT1G64920, AT4G19380, AT3G42800, AT2G01680, OFP15,
AT4G36945, AT2G16860, AT1G52450, AT1G05020, NAS4, AGP15, AT5G27370, AT2G42640, AT1G31520, AT5G53775, Haspin, AT5G27490, GATL6, AT3G30751, AT2G11640, AT2G41130, AT2G39210, AT4G01925, ERD15, AT2G43600, AT2G04750, AT3G44117, GSTU26, AT1G32730, AT1G76660,
AT4G32460, AT5G35602, AT4G00610, AT1G09650, AT1G71870, AOX1D, GH9C2, AT2G41920, AT1G43770, SDE3, AT2G24330, AT1G53010, ST2B, TRP1, AT3G44830, BT1, ATSIK, AT5G42190, AT2G31981, AT3G27950, AT4G16770, AT2G32710, JAZ3, AT2G39000, AT1G30870,
AT5G32630, CYP94D2, AT2G05770, AT3G17710, GNL1, KU70, AT1G70450, CRF7, NEK3, AT5G06430, OFP13, AT4G36460, AT4G07750, AT5G29031, BUD2, AT2G16040, LBD25, BAP1, XIH, AT1G29320, AT2G13851, NIT3, AT3G55430, SOS3, BLH1,
AT2G10256, AT4G17900, AT4G08720, AT5G51560, AT3G27340, TRFL1, ST4B, AT5G51630, AT4G19730, AT3G13500, AT5G03850, AT5G19090, CYP708A2, AT1G67328, GH9B7, AT4G12917, AT1G28190, CYP705A12, AT1G69860, AT1G69060, AT1G60290, AT3G55920, AT1G52810, GC6, AT1G30945,
RVE2, TTN5, NAC011, MIPS1, AT3G53140, AT2G14760, AT4G30470, AT3G51290, AT2G16450, UPI, AT5G01380, RBP-DR1, TT16, IQD24, AT1G76360, ROPGEF3, NFU2, AT5G42530, AT3G33058, AT3G62907, AT3G44171, CYCD2;1, AT2G32487, AT2G01240, ATSPO11-1,
MIR165a, AT1G20795, LBD35, MNP, DEG3, AT1G01240, AT3G18870, AT1G07190, AT2G25150, IDD12, CYC1BAT, AT1G36010, PGR3, SC3, BRL3, AT4G29930, AT2G42660, AT1G05090, FT, AT4G36610, VPS35C, AAE14, AT3G11880, AT2G24285, AT5G06270,
AT1G80500, AT3G25680, AT1G36395, AT4G19430, AT2G36950, LYK4, AT2G16586, AT5G22600, AT1G14680, AT1G47530, RHL41, AT2G03570, AT1G57810, AT4G06638, AT5G46840, SPL12, AT1G77730, AT2G05632, AT1G49030, TRM28, AT3G28550, AT1G32650, AT2G07790, AT3G11250, RAD9,
CYP71A14, MSRB9, PSK3, AT5G61180, AT5G25800, AT2G24791, AT4G03376, ICME-LIKE2, HDG9, PTAC5, AT2G44581, AT5G24370, AT1G35600, WRKY70, AT3G26445, AT4G03923, AT4G06627, AT2G35390, AT1G33670, AT3G45680, AT4G30350, CYP718, AT5G55960, AT1G68500, AT3G59570,
AT1G43765, PUM19, AT2G07150, AT1G48095, AT1G80870, LSH1, AT1G13970, AT5G66800, ROPGEF7, AT1G33300, CUE1, AT1G44641, AT1G44830, AT3G29431, AT5G66600, CLA1, AT5G01460, PIT1, FBA6, AT1G49140, STZ, ARD4, ICS2, AT4G08360, IOS1,
AT5G03795, AT4G16165, HEMG2, UBP3, AT1G06440, BMY2, AT3G44150, AT4G08430, AT3G43152, ALPHA-VPE, RAP2.6, MIR868, ALP, GRF3, AT1G49960, AT1G43900, AT2G11851, SS2, AT3G45380, WRKY72, AT3G32040, AT4G36960, AT2G33006, PUB45, AT3G45620,
LSU1, AT4G08602, LCR47, AT1G54870, AT2G36780, ABIL2, 4CL8, TSBtype2, AT5G28641, AT1G43897, AT3G22070, AT5G23460, AT1G48720, AT1G26720, AT2G24834, ABCG19, PROPEP3, AT1G06320, AT2G46493, AT3G51950, SESA2, BG1, AT1G43910, AT5G47030, AT5G49152,
AT2G18940, AT2G01023, AT3G22530, PP2-A4, AT2G27395, AT5G37474, AT2G27340, AT1G37045, AT1G64300, AT5G51300, AT2G18850, MEE11, AT4G03720, CLE13, AT5G33220, emb1473, AT5G40450, AT1G35183, PUB17, RANGAP1, RR22, AT1G50325, AT3G22275, AILP1, AT4G23080,
WRKY47, AT4G09587, MIR396b, AT3G46490, AT5G28056, AT4G21820, AT4G39610, AT1G50760, AT3G62620, Phox4, AT1G29010, CYP89A2, AT2G28510, GH3.3, AT3G16530, AT4G13970, AT1G34392, AT1G50160, AT3G60080, AT3G29070, GTE6, BGLU27, AT5G42940, AT4G14360, AT3G30245,
AT3G33148, AT1G62510, AT5G43620, AT3G12460, AT1G07440, AT2G28780, SAUR9, AT1G31850, AT2G26370, MKK9, ATTPS6, TUA2, EMB2816, AT5G34883, AT1G31690, AT2G03660, CYP86A4, AT4G25410, AT4G34320, GTR1, AT3G28370, 4CL2, AT1G47317, MYB305, AT2G14700,
MAKR3, AT4G29560, AT5G47950, EXO70H7, AT1G44941, AT3G42432, MYB55, AT3G49910, MAM1, AT2G03290, AT5G60800, AT1G50720, SBT5.4, AT2G38995, AT3G48790, CRK, AT2G26750, AT5G10690, CIPK5, AT4G01700, AT1G69790, AT2G04940, AT1G08940, LBD10, AT3G30183,
AT5G60805, AT5G48110, TPX1, AT4G08145, KCO3, UBP17, AT5G25430, AT3G42680, IMPA-7, ATGA2OX3, AT5G59960, AT3G43355, MDHAR, AT2G09910, AT3G23370, AT4G39830, AT4G03420, ABCG25, AT3G43726, AT2G07185, AT4G29750, AT1G21020, AT2G47020, AT2G33780, APK2B,
AT1G45231, AT1G16850, ROC1, AT1G51870, PIP2;4, ANT1, AT2G13463, AT4G32240, MLO8, AT2G31620, ADS2, AT1G12080, AT1G17430, AT4G04070, AT4G08190, MIR173, AT4G08347, AT1G64385, AT1G36730, WPP2, UGT75B2, AT5G39365, AT5G04270, POK2, AT1G26680,
AT1G17940, AT1G70000, AT5G46580, TOM22-V, bZIP1, UPP, NRT1.5, RR17, HSBP, AT3G29618, AT5G44450, AT3G07890, AT5G26620, AT4G11770, AT3G61826, AT3G58080, AT1G55650, AT4G08850, WES1, AT1G75070, AT5G38960, WRKY58, AT3G57200, AT1G64410, AT5G48570,
PP2-A3, AT5G56480, AT3G30737, AT3G01810, AT2G21930, AT3G21465, AT3G22800, LACS6, DEAR2, AT5G35250, AT4G07380, AT3G03510, MAP70-1, AT3G44950, UNE1, AT3G52920, AT3G43832, NRT2.7, AT3G03670, AT5G61990, AT1G58242, AT5G44600, AT4G19770, AT1G47520, AT3G52530,
GH9B17, EXPA11, KT1, AT2G14350, AT3G13700, AT5G21950, AT5G44265, AT5G28468, AT1G67340, AT4G13550, AT1G80450, AT5G53451, AT1G79170, AT5G32072, AT5G09345, SEC22, RBOH F, AT2G14810, AT1G50880, MYB51, RSH2, AT3G16940, AT5G53486, MOS2, AT5G51190,
AT5G44973, AT4G19750, LCR82, TT10, AT4G18380, SPCH, MAPKKK5, AT3G46860, AT5G07310, NRB4, AGP6, AT1G24620, AT1G54670, RVE1, AT5G46900, AT1G57830, AT4G04398, AT1G29179, AT2G03937, AT3G43490, AT2G24990, ALY3, AT4G36510, AT4G08455, AT3G42240,
MAF1, IAA9, EMB3111, HCF164, AT1G50870, TUB6, AT5G44440, ACR11, AT1G66450, AT3G22415, AT4G03920, AT3G46901, AT4G34065, AT4G32860, CKX7, AT2G19850, AT5G28491, AT3G46080, AT5G44565, AT4G22900, AT4G31530, TRX2, AT4G18320, AT3G26747, ESE3,
AT5G35535, J11, ATL8, AGL16, TPPJ, TRM27, UCNL, CPK27, MYB107, AT3G25495, AT5G16700, IQD6, AT2G04250, AT3G47330, AT1G65940, BR6OX2, AT3G43840, AT4G27020, ALD1, AT2G44930, AT4G17260, ARFB1C, AT5G67350, AT4G04530, AT2G18220,
CRF11, SPT42, iqd8, AT2G24340, AT3G09735, IQD26, AT4G16030, AT5G67265, AT3G55710, AT5G57410, AT3G42945, AT4G21363, AT5G23900, AT5G59000, AT4G40070, AT4G37810, AT5G37940, AT2G31990, ERD10, AT2G16110, AT1G22720, AT2G23300, AT1G50690, TPPE, AT2G14878,
AT1G61260, AT5G62570, TIC, HB34, AZG2, AT5G04386, AT2G01840, AT3G47270, AT5G37120, AT1G30760, AT1G58320, AT4G05240, HB23, AT2G20060, IREG2, SRP3, AT5G13770, AT1G14590, AT2G25185, AT1G14890, AT5G53135, AT5G32103, AT2G45630, AT2G30760, AT1G47405,
AT1G72200, AT4G06752, AT1G42595, AT4G25020, AT1G62790, AT2G10605, OFP7, AT4G00955, AT3G44470, AT4G08691, AT5G28250, SUC1, AT2G41120, AT5G37380, AT3G15220, AT3G32140, AT1G68185, ALY4, AT3G30848, CKX2, LBD26, CYCH;1, AT3G61920, AT1G43145, AT3G20450,
AT2G29670, AT5G35170, RTNLB13, CLO4, AT5G25790, AT2G44210, AT5G18610, AT3G60961, AT5G25000, AT1G18540, AT5G35945, AT2G34800, AT1G11860, EDA9, AT4G15630, AT3G43910, AT4G36195, AT3G62730, AT3G24480, AT2G30960, AT5G31821, AT5G47160, AT5G44860, AT5G19100, AT5G06830,
AT5G38005, AT1G23890, AT4G03728, CYP71B2, MEE27, ASE1, GIS2, AT3G55670, AT4G15390, WRKY71, AT3G30600, AT1G74990, XGD1, FD, AT2G39870, AT1G67420, AT4G03810, AT4G07950, AT5G09463, CAC2, AT3G48209, LOG6, AT3G30418, AT1G42250, AT2G30670,
AT1G55205, AT5G36270, RTFL18, AT3G33555, AT3G22436, AT5G24240, hemb2, BGAL7, AT5G36015, AT3G43528, AT3G57460, AT2G40910, CHX15, AT5G60930, AT5G54790, AT3G14517, CYP77A9, Hop1, DML2, CYP71B6, AT1G42420, AT3G56230, LOL1, AT4G33420, AT2G20010,
PBS3, AT4G05590, AT1G70390, BLH6, AT2G36110, AT1G24130, AT4G17670, PP2CA, Erv1, AT3G12210, AT3G23060, AT5G66440, AT2G18580, AT4G13200, AT1G24062, AT3G48770, AT1G52191, AT4G04601, EHD2, AT1G36190, AT3G20980, SHN3, AT5G63100, KEA5, AT5G38010,
AT4G31880, AT1G79190, AT2G05752, MIR869, AT1G29270, AT5G07170, AT1G61890, CYP94D1, AT5G01890, AT1G42190, AT5G58530, AT1G49330, AT4G32000, AT2G26730, CYP76C1, AT3G27090, AT2G07042, XTH24, AT5G58210, EMB2761, MSRB2, AT5G27770, AT4G39795, AT2G35360, AT1G49200,
AT4G01650, AT4G08680, AT5G45775, AT1G61840, EMB1144, AT2G30720, GA2OX8, AT5G28515, AT3G26890, AT3G30590, AT2G01440, AT2G09860, AT5G01800, AT4G07420, AT5G02370, CcdA, COPT4, AT4G19970, AT5G61445, AT4G02480, AT2G06580, AT3G52527, AT4G04520, AT3G05050, AT4G09530,
AT1G54200, AT4G29000, AT3G04854, AT1G54540, AT1G17744, CYP82C2, AT3G56290, AT1G48870, AT5G40750, AT4G07770, AT4G20310, AT3G18700, AT1G32390, AT4G31290, PP2-B7, PLAT1, CLC2, AT3G19630, AT5G10540, NRAMP5, AT5G20370, AT5G16590, KIS, AT5G59830, EXL5,
AT3G46410, MPK19, AT5G45200, GAMT2, UBP23, AT5G64850, AT4G09440, AT2G12100, AT5G24200, AT4G02830, MIR161, AT3G07070, OFP1, AT3G26860, SEC5B, AT5G17340, ENT7, AT4G16610, AT3G18300, AT3G63006, AT1G49790, SAC51, ESE2, AT2G36860, PP2-B14,
TRM22, AT1G62310, AT1G28310, AT4G00413, LCR36, RPD1, LURP1, AT4G01350, AT2G05812, RHS18, CIPK16, AT2G46250, MIRO1, AT4G09390, AT2G21780, CHX24, AT3G57310, AT2G02830, AT4G11610, AT4G06686, AT3G29515, AT1G56145, AT3G45180, AT2G28400, LYK3,
AT5G08500, AT1G80970, AT5G44360, TTL3, AT5G38830, AT5G44840, AT1G70944, AT2G13690, AT4G08450, AT1G44510, AT4G16100, AT1G53635, STP4, UBC14, AT1G31772, AT1G61170, CTC1, AT5G62610, ROP9, STN7, PFD5, AT1G31130, MIR169g, AT4G37180, AT4G31875,
SPL5, BRI1, HIS1-3, AT2G35615, AT2G04360, AT3G01516, AT1G27420, AT2G47360, RR13, PRE1, AT3G49040, AT5G12220, AT3G28321, AT1G43320, AT5G62800, WRKY9, AT1G35200, AT2G20050, AT1G50220, AT1G58060, MYB85, AT1G60010, GHS1, AT1G60505, AT5G27345,
NDL2, RIC10, AT3G29630, AT2G21440, AT1G11660, AT4G33920, AT5G49525, AT3G30400, TBL2, AT3G56770, AT3G28800, PIF4, PCFS4, AT5G57510, AT3G55820, AT5G25490, HMGB2, ABCG8, AT5G32060, AT1G02620, PLDALPHA3, AT4G13360, AT4G06674, YY1, ORP1D,
STOP1, AT4G07470, SIAR1, AT3G55060, AT2G14000, TPS3, AT3G50910, IQD25, ATPI4K ALPHA, AHL19, AT2G03350, AT2G28330, AT3G50808, SUS5, AT4G07747, OGG1, AT5G50460, Cand2, GA1, ALMT6, AT2G28660, AT1G35900, AT5G21960, GAE4, AT1G28090,
AT3G29734, BZO2H3, AT3G30740, AT3G45800, AT3G18330, LSH4, KNAT1, CP1, AT2G29970, AT5G18900, AT3G30755, TRM33, AT1G35617, AT2G18980, AT4G37830, AT2G47150, STK, AT2G46780, AT2G46550, AT1G48490, AT2G15555, HXK3, AT2G11610, AT2G13380, AT4G39235,
RHS17, AT1G31875, AT2G37600, bZIP19, LOG1, AT1G64355, ACT8, AT1G18280, AT1G44020, AT1G50340, AT2G03430, XYP2, AT4G35360, RGE1, AT4G13370, SS1, EXPA9, AT5G35930, AT2G23860, LHCB2.2, DRB4, AT1G36130, AT4G08530, AT2G12557, CYCD4;1,
AT5G54660, AT1G23040, AT1G66100, AT1G37120, ZW2, AT3G62560, AT2G31490, AT3G21570, MES11, AT3G43833, AT5G45640, AT1G03210, AT5G26290, AT4G04760, AT4G20300, AT4G08370, AT5G49120, CRK36, AT5G04520, AT2G22220, AT5G33306, AT2G16016, MSL10, MIR156f, AT5G17570,
ESL1, AT1G05440, AT5G01849, ERD2, AT5G41400, AT3G44160, AUG2, AT5G48020, AT1G20823, AT3G30147, AT3G22150, DAR4, SPDS2, AT1G17390, AT1G58130, AT1G05660, AT1G35340, AT1G57720, PRXR1, CBL2, AT3G32305, AT1G61740, AT5G46770, AT1G20300, AT2G24970,
AT1G51910, ADNT1, AT5G28672, AT2G12680, AT5G58900, AGL62, AT2G22610, AT3G27800, AT5G44290, AT5G46500, ABCD1, PGSIP4, FLP1, GRP9, AT3G02500, AT3G30836, AT2G32030, RHS13, AT1G51172, AT3G57820, NRAMP4, AT3G20590, AT4G10507, AT1G58643, AT5G55060,
CYP702A1, AT5G28622, AT5G36296, XRN2, AT5G42720, AT3G43960, AT4G11790, IMPA-4, AT3G44100, RS41, AT1G51290, MIR395c, NRT1.1, AT5G57340, SIM, NdhT, ALDH2C4, PAP27, AT1G68360, AT4G19520, APS1, AT1G47910, MYB70, AT2G23680, AT3G47140,
AT5G24206, AT5G35860, AT1G50970, AT2G09795, AT2G31790, AT4G15820, AT5G65676, AT3G27210, ASG5, AT5G30440, AT5G42660, AT5G29015, EXPA21, CYCB2;3, AT5G45960, AT3G49305, AT5G11830, AREB3, IGMT2, AT3G49650, ABCG38, GLIP1, AT4G17790, PAD3, AT4G29550,
AT1G33200, PUB39, AT5G36937, OS9, AT4G04404, NOGC1, AT1G27330, AT5G13920, TOP6B, CYCA2;1, MIR447b, IRX9, AT4G08136, CRR7, AT3G29190, WRKY41, AT3G03580, AT1G62301, AT3G48515, PLP6, SQN, AT2G13410, AT3G29340, SULTR3;2, BZIP9,
AT3G44590, AT2G17115, AT1G68552, AT2G11800, AT1G31163, AT1G58420, AT1G70790, AT4G10500, AT3G29033, AT5G56260, AT5G45240, AUF1, AT5G57480, AT2G18070, AT4G36245, AT3G32250, AT1G14810, AT1G18773, AT5G67411, AT3G12900, AT1G43940, APRL6, AT1G15620, AT1G48195, AT5G60240,
AT2G41710, COX6B, MYB62, AT3G16175, AT5G52720, PP2A, AT1G57670, AT4G01890, AT3G28350, AT2G36770, AT5G26280, AT5G37383, AGO5, PnsL3, AT1G18130, FRS2, AT3G48450, AT1G78355, AT2G30460, PI-4KBETA2, AT5G43000, AT3G22410, AT2G01010, AT1G22180, MYB108,
AT2G03080, HB1, AT5G22780, AT4G12520, AT5G35230, LOX1, AT1G36100, PLT1, AT5G19210, MS1, AT5G41390, AT2G29910, AT5G17080, AT2G47250, bZIP2, Phox1, AT1G36910, AT3G30170, AT2G30600, AT5G05365, AT4G08151, AT5G48700, AT5G40310, AT4G35500, TET14,
AT5G45350, AT4G30770, BAG2, RIK, AT2G17650, AGO9, AT5G03870, AT5G01080, EXPA8, AT3G61020, AT5G17700, GORK, IPT8, AT3G32176, AT2G33360, PNP-A, AT5G34858, BZO1, AT1G30820, AT1G58235, AT5G27330, AT4G06529, AT3G25720, AT2G44940, AT2G19796,
CDR1, ARI3, AT5G64250, AT5G38037, CYCA1;1, RLP45, REV3, AT5G45230, AT3G45252, BUB3.1, AT1G23050, AT4G22545, LGO, SETH2, AT1G67760, AT2G39300, EIN2, CCT, AT3G42770, AT5G40030, TBP1, AT1G51840, AT1G65486, AT3G15710, ACS,
AT5G38020, CYP79A3P, AT4G17998, AT4G08650, AT1G33450, DL1, AT3G13686, VPS24.2, scpl20, UMAMIT32, AT1G56423, AT2G05690, AT3G29000, SCRL15, UEV1D-4, AT3G07480, AT1G36570, AT5G24210, AT1G35250, MVP1, TET5, IRT2, AT3G41979, AT5G66670, NAKR2,
GUS3, CSLD2, RSH3, AT4G21920, AT1G56020, AT2G07170, SLT1, REV, LUG, AT5G35540, EB1a, TRM7, ABCB19, AT5G45850, AT2G23720, AT5G45275, AT1G51030, AT5G16800, AT1G72430, AT1G16500, AT2G12400, Hsp81.4, GATA29, AT1G26190, AT1G60480,
ZDS, AT5G42895, AT5G43405, TIP2, AT2G10931, AT2G36560, AT3G28220, UGT72E3, VEL1, AT3G05935, AT4G04635, scpl39, BT2, AT5G38910, PRSL1, AT3G29635, CAF1a, AT5G35340, CNGC1, AT3G42860, CYP71B12, AT1G27350, AT4G24973, AT5G37530, AT2G16835,
AT5G54220, AT1G17255, AT3G54630, AT1G55380, AT3G09000, AT5G62900, AT1G04040, AT4G06498, AT5G31314, AT1G52430, MCCA, HMA3, AT5G42000, AT1G35700, AT3G31312, MIR160c, AT3G62060, AT2G02620, AT4G07515, AT5G46600, MSS1, AT2G03950, TPS10, AT1G33950, AT1G62085,
NPQ6, ARFA1B, EMB93, THAS1, ATR2, LCR38, AT2G12390, AT5G56850, LURE1.3, AT1G69400, AT5G59540, AT5G42825, FBH2, AT3G30768, AT2G15250, AT1G21327, AT2G33170, AT1G75370, AT2G19410, AT5G36297, AT3G26530, ECT1, AT2G43620, AT1G27180, eIFiso4G2,
AT1G73325, AT5G48590, AT1G10020, AT2G47310, AT5G67245, HTB2, AT5G05250, ATS2, AT3G24680, RD21B, AT2G07483, ACR4, AT5G41630, AT1G43070, AT5G63220, GRF6, AT3G11415, AT3G22560, AT5G50361, NGA1, ADF5, MEE47, GSTU12, BIM1, CSN6B,
AT3G43900, AT3G26800, AFB2, ASN1, GLIP3, AT3G42717, AT1G33880, SCPL7, AT1G71970, AT3G45540, AT5G25840, AT2G18420, AT4G18000, RD21A, AT5G03180, AT5G25310, AT5G34859, AT2G04700, AT5G24190, AT4G10450, UBC37, AT3G47295, FADA, HPT1, AT1G20370,
AT1G29030, AT4G04547, NodGS, AT1G32830, NCLPP7, AT3G19508, AT2G22180, AT5G46630, MLO7, RAD51B, AT4G08550, AT5G63620, AT2G05760, AT4G13230, CESA4, AT1G70040, AT3G04170, ECA2, AT4G33985, FUS9, PGM2, AT4G05091, AT4G01980, AT5G59140, SNOR30,
AT3G52565, AT4G19220, AT1G18470, ALA2, AT1G60760, TUB4, AT5G40790, AT3G17580, WOX7, IDL3, AT5G09975, AT5G39995, AT5G40981, AT2G14140, AT1G64610, LARP1a, AT2G06260, AT3G45275, AT5G28500, AT1G61460, AT5G25422, AT1G72620, KNAT4, AT1G12660, ZWI,
AT2G04210, AT3G33187, AT4G05060, AT4G17700, AT5G19095, AT4G32020, TPS12, AT5G14130, AT5G57080, AT2G32040, AT3G05545, PRF1, GA2OX7, ABCG16, AT3G30820, AT1G36078, ACR1, PPH, AT3G43146, GAUT13
